# Elevated urine N-acetylaspartic acid level

Organism: Homo sapiens
Source: Human Phenotype Ontology gene annotations

The amount of N-acetylaspartate in the urine, when corrected for urine concentration, is above upper limit of normal. This feature can be measured using gas chromatography-mass spectrometry.

Genes with this phenotype in their diseases (2):
- ASPA (aspartoacylase): Canavan disease (OMIM:271900, 6/8); Severe Canavan disease (ORPHA:314911, very frequent)
- SLC13A3 (solute carrier family 13 member 3): leukoencephalopathy, acute reversible, with increased urinary alpha-ketoglutarate (OMIM:618384, 1/2)

Identifier: HP:0034649
Synonyms: Elevated urinary N-acetylaspartic acid level; N-acetylaspartate high in urine
Parent terms: is a Increased urinary non-proteinogenic amino acid level
